Organism: Homo sapiens
Source: Enrichr library lncHUB lncRNA Co-Expression
Set type: genes whose expression correlates most with the named gene across public RNA-seq samples
Resource: https://amp.pharm.mssm.edu/lnchub/

Genes (100):
- AARSD1 (alanyl-tRNA synthetase domain containing 1)
- ABCB5 (ATP binding cassette subfamily B member 5)
- ACCSL (1-aminocyclopropane-1-carboxylate synthase homolog (inactive) like)
- AMDHD2 (amidohydrolase domain containing 2)
- ARL2 (ARF like GTPase 2)
- ART5 (ADP-ribosyltransferase 5)
- ATP6V0A4 (ATPase H+ transporting V0 subunit a4)
- ATP6V0C (ATPase H+ transporting V0 subunit c)
- ATP6V0D2 (ATPase H+ transporting V0 subunit d2)
- ATP6V1E1 (ATPase H+ transporting V1 subunit E1)
- ATP6V1G3 (ATPase H+ transporting V1 subunit G3)
- BSG (basigin (Ok blood group))
- C10orf90 (chromosome 10 open reading frame 90)
- C16orf96 (chromosome 16 open reading frame 96)
- CABLES1 (Cdk5 and Abl enzyme substrate 1)
- CCDC13 (coiled-coil domain containing 13)
- CCDC50 (coiled-coil domain containing 50)
- CD72 (CD72 molecule)
- CDK2 (cyclin dependent kinase 2)
- CEMP1 (cementum protein 1)
- CLCN7 (Cl-/H+ antiporter 7)
- COPRS (coordinator of PRMT5 and differentiation stimulator)
- COX7A1 (cytochrome c oxidase subunit 7A1)
- CRTAC1 (cartilage acidic protein 1)
- CRTAP (cartilage associated protein)
- CRYAB (crystallin alpha B)
- DNPH1 (2'-deoxynucleoside 5'-phosphate N-hydrolase 1)
- DUSP15 (dual specificity phosphatase 15)
- EDNRB (endothelin receptor type B)
- EIF4EBP3 (eukaryotic translation initiation factor 4E binding protein 3)
- FAHD2B (fumarylacetoacetate hydrolase domain containing 2B)
- GATB (glutamyl-tRNA amidotransferase subunit B)
- GPR143 (G protein-coupled receptor 143)
- GPR150 (G protein-coupled receptor 150)
- GYG2 (glycogenin 2)
- GYPC (glycophorin C (Gerbich blood group))
- HAGHL (hydroxyacylglutathione hydrolase like)
- HEXA (hexosaminidase subunit alpha)
- HHATL (hedgehog acyltransferase like)
- HIGD2A (HIG1 hypoxia inducible domain family member 2A)
- HPS5 (HPS5 biogenesis of lysosomal organelles complex 2 subunit 2)
- HRK (harakiri, BCL2 interacting protein)
- HSPB2 (heat shock protein family B (small) member 2)
- IRX6 (iroquois homeobox 6)
- KRTAP25-1 (keratin associated protein 25-1)
- KRTAP5-8 (keratin associated protein 5-8)
- LGALS12 (galectin 12)
- LURAP1 (leucine rich adaptor protein 1)
- LY96 (lymphocyte antigen 96)
- MCRIP1 (MAPK regulated corepressor interacting protein 1)
- MITF (melanocyte inducing transcription factor)
- MMP26 (matrix metallopeptidase 26)
- MSC (musculin)
- NAGLU (N-acetyl-alpha-glucosaminidase)
- NANOS1 (nanos C2HC-type zinc finger 1)
- NDUFA8 (NADH:ubiquinone oxidoreductase subunit A8)
- NDUFAF3 (NADH:ubiquinone oxidoreductase complex assembly factor 3)
- NRG2 (neuregulin 2)
- NXNL1 (nucleoredoxin like 1)
- OR10J5 (olfactory receptor family 10 subfamily J member 5)
- OR4C5 (olfactory receptor family 4 subfamily C member 5)
- OVOL3 (ovo like zinc finger 3)
- PACRG (parkin coregulated)
- PARVB (parvin beta)
- PIP4P2 (phosphatidylinositol-4,5-bisphosphate 4-phosphatase 2)
- PLA2G15 (phospholipase A2 group XV)
- PRKG2 (protein kinase cGMP-dependent 2)
- PTDSS2 (phosphatidylserine synthase 2)
- PTGES3L-AARSD1 (PTGES3L-AARSD1 readthrough)
- RAB3IL1 (RAB3A interacting protein like 1)
- RENBP (renin binding protein)
- RHOQ (ras homolog family member Q)
- RNASEK (ribonuclease K)
- RNASEK-C17orf49 (RNASEK-C17orf49 readthrough)
- RRAGD (Ras related GTP binding D)
- SLC27A1 (solute carrier family 27 member 1)
- SLC39A13 (solute carrier family 39 member 13)
- SLX9 (SLX9 ribosome biogenesis factor)
- SPATA31A1 (SPATA31 subfamily A member 1)
- SSMEM1 (serine rich single-pass membrane protein 1)
- ST3GAL4 (ST3 beta-galactoside alpha-2,3-sialyltransferase 4)
- ST3GAL6 (ST3 beta-galactoside alpha-2,3-sialyltransferase 6)
- STX7 (syntaxin 7)
- SUPT3H (SPT3 homolog, SAGA and STAGA complex component)
- TAMALIN (trafficking regulator and scaffold protein tamalin)
- TANGO2 (transport and golgi organization 2 homolog)
- TBC1D14 (TBC1 domain family member 14)
- TBC1D7 (TBC1 domain family member 7)
- TDRD3 (tudor domain containing 3)
- TMEM101 (transmembrane protein 101)
- TRAPPC2L (trafficking protein particle complex subunit 2L)
- TTC7B (tetratricopeptide repeat domain 7B)
- UAP1L1 (UDP-N-acetylglucosamine pyrophosphorylase 1 like 1)
- UBE2Q2P16 (UBE2Q2 pseudogene 16)
- UCK1 (uridine-cytidine kinase 1)
- VAT1 (vesicle amine transport 1)
- VEGFB (vascular endothelial growth factor B)
- YBEY (ybeY metalloendoribonuclease)
- ZDHHC24 (zDHHC palmitoyltransferase 24)
- ZNF106 (zinc finger protein 106)

Gene set: LINC01626
